Organism: Mus musculus
Source: miEAA, KEGG mature

microRNAs (118):
mmu-let-7i-5p, mmu-miR-105, mmu-miR-106a-5p, mmu-miR-106b-5p, mmu-miR-10a-5p, mmu-miR-10b-5p, mmu-miR-1187, mmu-miR-1194, mmu-miR-1195, mmu-miR-1198-5p, mmu-miR-122-5p, mmu-miR-1224-5p, mmu-miR-125a-5p, mmu-miR-125b-5p, mmu-miR-126a-5p, mmu-miR-129-5p, mmu-miR-134-5p, mmu-miR-142a-3p, mmu-miR-142a-5p, mmu-miR-146a-5p, mmu-miR-148a-3p, mmu-miR-148b-3p, mmu-miR-150-5p, mmu-miR-152-3p, mmu-miR-17-5p,
mmu-miR-181a-5p, mmu-miR-181b-5p, mmu-miR-181c-5p, mmu-miR-181d-5p, mmu-miR-1960, mmu-miR-1968-5p, mmu-miR-19a-3p, mmu-miR-1b-5p, mmu-miR-20a-5p, mmu-miR-20b-5p, mmu-miR-21a-5p, mmu-miR-223-3p, mmu-miR-23a-3p, mmu-miR-23b-3p, mmu-miR-24-3p, mmu-miR-291a-3p, mmu-miR-291a-5p, mmu-miR-291b-5p, mmu-miR-294-3p, mmu-miR-295-3p, mmu-miR-296-3p, mmu-miR-297a-5p, mmu-miR-297b-3p, mmu-miR-297b-5p, mmu-miR-297c-5p,
mmu-miR-298-5p, mmu-miR-302a-3p, mmu-miR-302b-3p, mmu-miR-302d-3p, mmu-miR-3058-5p, mmu-miR-3074-1-3p, mmu-miR-3077-3p, mmu-miR-3089-5p, mmu-miR-3106-5p, mmu-miR-3110-5p, mmu-miR-324-3p, mmu-miR-328-3p, mmu-miR-331-3p, mmu-miR-331-5p, mmu-miR-335-5p, mmu-miR-3471, mmu-miR-3473c, mmu-miR-3473d, mmu-miR-3475-3p, mmu-miR-351-5p, mmu-miR-378a-3p, mmu-miR-3969, mmu-miR-409-3p, mmu-miR-410-5p, mmu-miR-466a-3p,
mmu-miR-466a-5p, mmu-miR-466b-3p, mmu-miR-466c-3p, mmu-miR-466d-3p, mmu-miR-466d-5p, mmu-miR-466e-3p, mmu-miR-466e-5p, mmu-miR-466h-5p, mmu-miR-466i-5p, mmu-miR-466j, mmu-miR-466k, mmu-miR-466l-5p, mmu-miR-466m-3p, mmu-miR-466m-5p, mmu-miR-466n-3p, mmu-miR-466n-5p, mmu-miR-466o-3p, mmu-miR-466p-3p, mmu-miR-466p-5p, mmu-miR-467g, mmu-miR-486a-5p, mmu-miR-486b-5p, mmu-miR-493-3p, mmu-miR-504-5p, mmu-miR-509-5p,
mmu-miR-5098, mmu-miR-5101, mmu-miR-511-3p, mmu-miR-5114, mmu-miR-5125, mmu-miR-5127, mmu-miR-5133, mmu-miR-546, mmu-miR-669m-3p, mmu-miR-669m-5p, mmu-miR-673-3p, mmu-miR-674-5p, mmu-miR-686, mmu-miR-712-5p, mmu-miR-743a-3p, mmu-miR-743b-3p, mmu-miR-93-5p, mmu-miR-98-5p

microRNA set: Graft-versus-host disease
